Gene set: covalent chromatin modification (GO:0016569)
Species: Caenorhabditis elegans
Database: WormEnrichr library Coexpression Predicted GO Biological Process 2018
Set type: genes predicted for the term from their co-expression with genes already linked to it

Genes (138):
lin-15B, prp-19, rsa-1, sex-1, hsr-9, tlf-1, prmt-9, cec-4, ddx-17, icp-1, gfi-3, cid-1, mcm-7, apm-3, top-2, orc-5, cya-1, lin-35, pole-2, ify-1, cyb-1, swan-1, wdr-5.1, lin-53, F13B12.1,
hcf-1, fzy-1, mcd-1, sdc-1, aptf-4, ung-1, M04D5.1, srrt-1, ergo-1, rsp-1, patr-1, bub-3, cup-14, hlh-2, set-2, cdl-1, npp-10, capg-1, npp-21, ani-1, cul-1, rpa-1, lin-9, cdk-1, hcp-6,
hlh-3, toe-2, paa-1, knl-1, cyn-4, prp-8, syf-3, dsh-2, pafo-1, efl-1, cdk-11.2, vrk-1, pdk-1, emb-5, eftu-2, taf-11.1, unc-37, emb-27, gip-1, aspm-1, cec-3, swsn-2.2, div-1, lex-1, dot-1.4,
flh-1, plrg-1, cyn-8, kle-2, mcm-10, ztf-11, ubq-1, xpo-1, K05C4.9, alg-2, slc-17.2, tba-1, skp-1, lmn-1, pash-1, zen-4, mcm-4, isw-1, fbxl-2, him-10, sftb-1, spt-16, sir-2.1, sdz-28, coh-1,
snrp-40.1, hda-1, cpsf-3, capg-2, lrr-1, nasp-2, epg-2, pqe-1, lig-1, ndc-80, bmk-1, ddi-1, mis-12, lin-65, pri-1, nop-1, spr-4, pcn-1, tftc-3, dpy-28, hel-1, san-1, ulp-2, rnr-1, nrde-3,
set-1, skr-7, ubr-5, imp-1, vet-6, tlk-1, ncbp-1, spd-2, zhp-3, ari-1.3, taf-1, rnr-2, pap-1
